peptidyl-lysine dimethylation
Saccharomyces cerevisiae S288C, Gene Ontology annotations

The methylation of peptidyl-lysine to form peptidyl-N6,N6-dimethyl-L-lysine.

Identifier: GO:0018027
Parent terms: is a peptidyl-lysine methylation
Aspect: biological process
Evidence codes: IDA direct assay; IMP mutant phenotype

Genes annotated directly (1):
- RKM1 (protein-lysine N-methyltransferase): involved in, IDA (has input RPL23A) PMID:16096273; IDA (has input RPL23B) PMID:16096273; IMP (has input RPL23A) PMID:16096273; IMP (has input RPL23B) PMID:16096273
